Organism: Xenopus tropicalis
Source: Gene Ontology annotations
Aspect: molecular function
Evidence codes: IBA biological aspect of ancestor

Genes annotated directly (2):
- slc35d2 (solute carrier family 35 (UDP-GlcNAc/UDP-glucose transporter), member D2): enables, IBA
- slc35d1 (solute carrier family 35 member D1): enables, IBA

GO term: UDP-glucuronate transmembrane transporter activity
Enables the transfer of a UDP-glucuronic acid from one side of a membrane to the other. UDP-glucuronic acid is a substance composed of glucuronic acid in glycosidic linkage with uridine diphosphate.
Identifier: GO:0005461
Synonyms: UDP-glucuronic acid transmembrane transporter activity
Parent terms: is a pyrimidine nucleotide-sugar transmembrane transporter activity; is a carboxylic acid transmembrane transporter activity
